Organism: Homo sapiens
Source: ChEA3, GTEx co-expression library
Content: the 300 genes whose expression follows the factor's most closely across GTEx samples

Co-expressed genes (300):
MAEL, CATSPERT, PHF7, CCDC158, DEUP1, NT5C1B, TPD52L3, LCA5L, FAM186B, AGBL5, CHCT1, PAPOLB, ZPBP, SLC9B1, HSF2BP, EFCAB6, BTG4, PFN4, TTC29, CCDC83, BOD1L2, SPATA4, PABPC3, PIH1D2, CFAP184,
GK2, SPATA16, ZC3H11D, SPACA1, CCDC87, CALR3, ADAD1, SLCO6A1, ZFAND4, GKAP1, BRDT, MROH2B, SOX30, RBMXL2, ODF2, PPP1R2B, HDGFL1, KDM4D, SPATA17, KLHL10, ADAM32, DSCR8, ADAM29, ROPN1, CABYR,
YBX2, LINC01304, ACRV1, ROPN1B, ADAM30, LRRC27, CFAP206, TCP11, GTSF1, ABHD1, ERICH6, CCDC62, SUN3, DAB1-AS1, CCDC42, TMCO2, MARCHF11, SPA17, PRSS54, DDI1, HSF5, CCDC136, AKAP3, BOLL, FAM217A,
DDX20, IQUB, RGS22, SPATA31G1, ACRBP, RNF113B, MIR663AHG, RNF32, PGK2, ZPBP2, RGSL1, FBXO24, PDHA2, SHCBP1L, IL13, LINC02901, TSACC, CSMD2-AS1, NUTM1, CCT6B, LDHC, LINC00658, RGPD4-DT, NUP210L, CFAP97D1,
TEKT3, PPP3R2, SSMEM1, CCDC27, LRRIQ3, C16orf90, C9orf43, EQTN, RPL10L, TULP2, CCDC89, KRABD1, LYZL2, SPINK2, IGSF11-AS1, TMEM225B, TEX55, DNAAF8, SAXO1, MARCHF10, LINC00347, GARIN1B, CCDC196, SEPTIN12, CCDC110,
SPATA22, MLF1, ANKRD7, LINC01191, PHACTR2-AS1, DYNLRB2, LEF1-AS1, ACR, SPATA31F1, TTLL13, C16orf95, DRC10, SPDYA, ASB17, SPESP1, RFPL3S, PRPS1L1, PLCZ1, LRRC36, CRISP2, LYZL4, PPM1G, ADAM2, C1orf94, ERICH2,
C11orf65, TEX35, UBQLN3, RNF148, TMCO5A, ACSBG2, TCP10L, KIF2B, CCIN, USP29, AURKC, GAPDHS, LYZL1, CCDC116, SPACA4, TBATA, PRKACG, SPACA7, LINC00635, SPMIP4, GSG1, MISFA, CAGE1, TSBP1, CPA5,
SUN5, SPATA33, SPATA19, MCHR2-AS1, BPIFA3, TTLL5, CASC16, REC114, TBL2, ACTRT3, CCER1, PDCL2, FNDC11, TSGA10, ADAM18, ROPN1L, STKLD1, DDX4, TRIM36, UBL4B, PROCA1, CT62, EFCAB5, AXDND1, LINC00301,
TBC1D21, DYDC1, CATSPERG, SMKR1, DRC5, GALNTL5, LEMD1, C4orf17, UBE2U, ACTL7A, TPPP2, TSGA13, MEIOC, PIPSL, SPATS1, LINC01095, LINC00690, KRT18P55, LINC02241, OAZ3, DNAJC5G, CIMIP4, SMG7-AS1, PRM1, TEX56P,
C16orf96, ACTL7B, TCAM1P, C1orf56, ODAD4, MOV10L1, CIMIP2A, FAM170A, KIF9, LIAT1, OR2H1, EID3, C22orf23, TKTL2, CCDC63, FSCB, GARIN5B, CDIPTOSP, COX8C, FAM221B, CATSPERD, LINC00567, RIBC2, ATP1A4, IQCF1,
CCDC54, LINC00927, UBE2L5, SPMAP2, LINC01471, EXD1, WDR87, LRRC74A, ZC2HC1C, CCT8L2, FSCN3, ODF1, FTMT, TSPAN16, IZUMO2, PCYT2, HORMAD2, PDZD9, FNDC8, FKBP6, GTSF1L, TMEM210, DNAJC5B, CNBD2, IRGC,
KCNU1, CLPB, LINC01206, RPGRIP1, LARGE-AS1, PWRN2, DRICH1, CATSPERZ, GARIN3, COIL, SYCE3, F11-AS1, IHO1, CUL3, VWA3B, PRSS55, CFAP210, TNP1, CIMIP6, RUVBL2, ZBTB20-AS1, MGAT4D, LRWD1, CATSPERE, GGN

Transcription factor: SOHLH2 (spermatogenesis and oogenesis specific basic helix-loop-helix 2)
